trophectodermal cell differentiation
Mus musculus, Gene Ontology annotations

The process in which a relatively unspecialized cell acquires the specialized features of a trophectoderm cell.

Identifier: GO:0001829
Synonyms: trophectoderm cell differentiation
Parent terms: is a cell differentiation; part of blastocyst formation
Child terms with annotated genes: trophectodermal cell fate commitment (1); trophectodermal cellular morphogenesis (3)
Aspect: biological process
Evidence codes: IDA direct assay; IEA electronic annotation; IGI genetic interaction; IMP mutant phenotype; ISO sequence orthology

Genes annotated directly (21):
- Ctr9 (CTR9 homolog, Paf1/RNA polymerase II complex component): acts upstream of or within, IMP PMID:24036311
- Foxd3 (forkhead box D3): acts upstream of or within, IMP PMID:16039639
- Pou5f1 (POU domain, class 5, transcription factor 1): acts upstream of or within, IGI with Eomes (results in acquisition of features of trophectodermal cell) PMID:16325584
- Tfap2c (transcription factor AP-2, gamma): acts upstream of or within, IMP (occurs in trophectoderm; results in acquisition of features of multi fate stem cell) PMID:20404091; IMP (occurs in trophectoderm; results in acquisition of features of trophoblast cell) PMID:20404091 | involved in, IMP PMID:38243114
- Junb (jun B proto-oncogene, AP-1 transcription factor subunit): acts upstream of or within, IMP (occurs in trophectoderm; results in acquisition of features of trophoblast cell) PMID:10022836; IDA (results in acquisition of features of trophoblast cell) PMID:11456449
- Eomes (eomesodermin): acts upstream of or within, IDA (results in acquisition of features of trophectodermal cell) PMID:16325584; IGI with Pou5f1 (results in acquisition of features of trophectodermal cell) PMID:16325584
- Bysl (bystin-like): acts upstream of or within, IMP (occurs in compacted morula) PMID:17242206
- Cnot3 (CCR4-NOT transcription complex, subunit 3): involved in, IMP PMID:22367759
- Cdx2 (caudal type homeobox 2): acts upstream of or within, IDA (results in acquisition of features of trophectodermal cell) PMID:16325584; IMP (occurs in trophectoderm; results in acquisition of features of multi fate stem cell) PMID:20404091; IMP (occurs in trophectoderm; results in acquisition of features of trophoblast cell) PMID:20404091; IDA PMID:25397698; 1 more
- Nodal (nodal growth differentiation factor): acts upstream of or within, IDA (results in acquisition of features of trophoblast cell) PMID:11456449
- Cdh1 (cadherin 1): acts upstream of or within, IMP (occurs in trophectoderm; results in acquisition of features of trophectodermal cell) PMID:17138661
- Srf (serum response factor): acts upstream of or within, ISO
- Cnot2 (CCR4-NOT transcription complex, subunit 2): involved in, IMP PMID:22367759
- Sp1 (trans-acting transcription factor 1): acts upstream of or within, IGI with Sp3 (occurs in extraembryonic component; results in acquisition of features of trophoblast cell) PMID:17584888; IGI with Sp3 (occurs in placenta; results in acquisition of features of trophoblast cell) PMID:17584888
- Ada (adenosine deaminase): acts upstream of or within, IMP (occurs in placenta; results in acquisition of features of trophoblast cell) PMID:9272950
- Hand1 (heart and neural crest derivatives expressed 1): involved in, IEA
- Sp3 (trans-acting transcription factor 3): acts upstream of or within, IGI with Sp1 (occurs in extraembryonic component; results in acquisition of features of trophoblast cell) PMID:17584888; IGI with Sp1 (occurs in placenta; results in acquisition of features of trophoblast cell) PMID:17584888
- Rbm46 (RNA binding motif protein 46): acts upstream of or within, IMP PMID:25397698
- Cited2 (Cbp/p300-interacting transactivator, with Glu/Asp-rich carboxy-terminal domain, 2): acts upstream of or within, IMP (occurs in extraembryonic component) PMID:16579983; IMP (occurs in placenta) PMID:16579983
- Hopx (HOP homeobox): acts upstream of or within, IMP (occurs in extraembryonic component; results in acquisition of features of trophoblast cell) PMID:17576768; IMP (occurs in placenta; results in acquisition of features of trophoblast cell) PMID:17576768; ISO
- Cnot1 (CCR4-NOT transcription complex, subunit 1): involved in, IMP PMID:22367759

Further genes annotated to more specific terms (3):
Cul3, Esrrb, Tead4
